S-(hydroxymethyl)glutathione dehydrogenase (NADP+) activity
Bos taurus, Gene Ontology annotations

Catalysis of the reaction: S-(hydroxymethyl)glutathione + NADP+ = S-formylglutathione + NADPH + H+.

Identifier: GO:0106321
Parent terms: is a S-(hydroxymethyl)glutathione dehydrogenase [NAD(P)+] activity
Aspect: molecular function
Evidence codes: IEA electronic annotation; ISS sequence or structural similarity

Genes annotated directly (1):
- ADH5 (alcohol dehydrogenase 5 (class III), chi polypeptide): enables, ISS; IEA
